CL-430760
Homo sapiens, Probes & Drugs

Targets (4):
- AMPC: biochemical pActivity 5.15
- LMNA (lamin A/C): biochemical pActivity 5.2
- RORC (RAR related orphan receptor C): biochemical pActivity 5.45
- TSHR (thyroid stimulating hormone receptor): biochemical pActivity 4.5
